GO term: alpha-catenin binding
Species: Caenorhabditis elegans
Database: Gene Ontology annotations
Description: Binding to catenin complex alpha subunit.
Identifier: GO:0045294
Parent terms: is a protein binding
Aspect: molecular function
Evidence codes: IBA biological aspect of ancestor; IPI physical interaction

Genes annotated directly (4):
- bar-1 (Beta-catenin/armadillo-related protein 1): enables, IBA
- deb-1 (Vinculin): enables, IBA
- hmp-2 (Armadillo/beta-catenin-like repeat protein;Beta-catenin-like protein hmp-2): enables, IPI with hmp-1 PMID:11560894; IBA
- wrm-1 (Armadillo repeat-containing protein wrm-1): enables, IBA
